# PMC9538974-JCB 202111137 TableS3.xlsx-AD16 EX527 Up Genes GO BP-Unnamed 19

Organism: Homo sapiens
Source: Enrichr library Rummagene signatures
Set type: gene sets mined from supplementary tables of open-access papers
Resource: https://rummagene.com/

Labelled up (13):
MSN CDH13 PTPRK ADAM17 SLC9A1 SRF MDK NEFL SDCBP BMP6 CCN1 ITGA3 FLCN

Study: PMC9538974
